Organism: Gallus gallus
Source: miEAA, miRBase Seed family mature

microRNAs (1):
gga-miR-142-3p

microRNA set: GUAGUGU
